Disease: obsessive-compulsive disorder
Species: Homo sapiens
Database: Alliance of Genome Resources disease annotations
Description: An anxiety disorder that involves unwanted and repeated thoughts, feelings, ideas, sensations (obsessions), or behaviors that make them feel driven to do something (compulsions).
Identifier: DOID:10933
Synonyms: anancastic neurosis; anankastic personality; obsessive-compulsive disorders; obsessive-compulsive neuroses; obsessive-compulsive neurosis; OCD
Parent terms: is a anxiety disorder
Evidence codes: IAGP association of genotype and phenotype; IEA electronic annotation

Associated genes (7):
- BDNF (brain derived neurotrophic factor): implicated, IAGP PMID:12836135 | marker via orthology, IEA based on Bdnf (Rno)
- COMT (catechol-O-methyltransferase): implicated, IAGP PMID:11840516
- HTR2A (5-hydroxytryptamine receptor 2A): implicated, IAGP
- SLC6A4 (solute carrier family 6 member 4): implicated, IAGP PMID:14593431; IAGP
- CREB1 (cAMP responsive element binding protein 1): implicated via orthology, IEA based on Creb1 (Rno)
- GDNF (glial cell derived neurotrophic factor): marker via orthology, IEA based on Gdnf (Rno)
- HRAS (HRas proto-oncogene, GTPase): implicated, IAGP PMID:8832771
